Organism: Rattus norvegicus
Source: Reactome, Enrichment Map gene sets
Note: members projected from human orthologs

Genes (8):
Tdg, Nthl1, Ogg1, Ung, Neil1, Smug1, Neil2, Mbd4

Pathway: Cleavage of the damaged pyrimidine
Identifier: R-RNO-110329.1
